# Reduced leukocyte arylsulfatase B activity

Organism: Homo sapiens
Source: Human Phenotype Ontology gene annotations

Concentration or activity of an arylsulfatase B as measured in leukocytes is below the limits of normal.

Genes with this phenotype in their diseases (1):
- ARSB (arylsulfatase B): mucopolysaccharidosis type 6 (OMIM:253200)

Identifier: HP:0034861
Parent terms: is a Abnormal leukocyte enzyme concentration or activity
